Organism: Homo sapiens
Source: ChEA3, Enrichr query co-occurrence library
Content: the 300 genes that most often appear with the factor in gene lists submitted for enrichment analysis

Co-occurring genes (297):
EGR1 FOS BHLHE40 MYB NR5A1 CXCL10 PPARG KLF4 ADH7 TINAGL1 MYC RGS18 JUN EGR2 RUNX1 PLPPR3 PGR GATA3 FOXA1 ISL1 PMEL ESR1 PRDM1 PTGS2 SOX2
NR3C1 AURKB THRB CPA4 CDH19 NR5A2 ATF3 NR4A2 IL6 PTP4A3 SOX9 ETS1 PAX3 DMTF1 MAF CEBPD TLL1 DLEC1 CCL2 TEAD1 EFNA2 PITX2 POU3F2 CACNA1A CADPS2
MITF NR1H4 HIF1A BTF3P11 STAT1 MECOM FUT9 RUNX2 MEF2C HOOK2 IRF1 BCL6 CDKN1A STAT3 SLC6A2 PPARGC1A ONECUT1 LGALS12 FOXC1 MAFB LPAR1 MELTF LEF1 HESX1 CDH9
SERPINE1 SMAD3 AKR1B1 DKK2 NANOG TWIST1 ANKRD1 NPPC PAX6 HNF4A LHX8 SGK1 TRPM2 IGF1 ESR2 NCOA3 HNF4G CD200R1 MYF6 IGFBP3 NR4A1 CCN2 LGALSL LRIG1 EN1
FOXM1 GATA1 EBF1 GFI1 WT1 RORA KITLG FEZF2 MME SELE IL2 NR2F1 ROBO1 HECA CDX2 SOX5 POU5F1 FOSL1 PBX1 S100G CD36 FOSB C1QTNF1 KCNJ2 HTR1F
COL11A1 FOXD3 ZBTB16 GC CXXC1 GCM1 MYCN ADAM7 MBL2 CYP21A2 ALX4 CEBPB PRL ADGRL3 CRX HNF1B RORB TFAP2A SERPINB8 NFIA GRIK5 SOX11 RARB EPHA3 PCDH15
TCF7L2 DDR2 TECRL MEF2A FOXB1 NFIL3 MSX2 VDR B3GALT2 NEUROD1 MMP16 AHR USH2A IL1B FABP4 FGFR1 ZIC1 PAH DDIT4 GATA4 TP63 PLA2G4A SPI1 S100A9 TNC
LCN2 PTH NMBR MYF5 TP53 RARA LRP1B EHF AREG HNF1A NR2F2 MMP13 KCNH4 ERBB4 FOXA2 GATA2 BRCA1 FOXQ1 ADRA1D SNAI1 S100A8 IRF8 IFNG DDIT3 ADGRV1
NRXN1 PSMA7 FBF1 PDHX C1QTNF3 DUSP12 FANCA NFATC1 HHAT DLX2 CP NR0B1 POU2F1 MRTFA EPHA5 PHOX2B IMPG1 TBR1 VSIG2 TBX3 GRID2 DLX5 SOAT2 SNAI2 TFAP2B
PAX8 FOSL2 CXCL13 SLC10A2 TCF7L1 ETV1 JUNB FMO4 HOXD10 ANGPTL3 SOX6 DKK1 POU2F2 RAG2 NFKB1 KIT OSER1 ADAM2 IL7R KDR MOCOS PCDHB16 REL ABCB1 IFIT3
PKHD1 GLI2 SERPINB2 RXRG HOXD12 THBS1 RAD51 EPHA7 MPP2 RSAD2 CD180 KCNMA1 CDH6 PDPK1 PROX1 B3GALT1 IL7 AGTR1 ID3 NOBOX HSD17B2 TRPC6 AGTR2 GZMA PNKD
IRS1 CHD6 E2F1 SEMA3A TAC1 LEP MEOX2 ETS2 IER3 CYP1B1 TFAP2C DIAPH3 GBE1 DNPEP POU3F3 IL10 SP3 LOXL2 MYOD1 HTR2C FOXG1 PITX1

Transcription factor: POU1F1 (POU class 1 homeobox 1)
